Organism: Xenopus laevis
Source: Alliance of Genome Resources disease annotations
Evidence codes: IEA electronic annotation

Associated genes (2):
- fat4.S (FAT atypical cadherin 4 S homeolog): implicated via orthology, IEA based on FAT4 (Hsa)
- fat4.L (FAT atypical cadherin 4 L homeolog): implicated via orthology, IEA based on FAT4 (Hsa)

Disease: Van Maldergem syndrome 2
A Van Malergem syndrome that has material basis in homozygous or compound heterozygous mutation in the FAT4 gene on chromosome 4q28.
Identifier: DOID:0080586
Synonyms: VMLDS2
Parent terms: is a Van Maldergem syndrome
